# advanced sleep phase syndrome 1

Organism: Mus musculus
Source: Rat Genome Database disease ontology annotations
Evidence codes: IAGP association of genotype and phenotype; ISO sequence orthology

An advanced sleep phase syndrome that has material basis in heterozygous mutation in the PER2 gene on chromosome 2q37.

Genes annotated directly (3):
- Per2 (period circadian clock 2): IAGP from MouseDO; ISO from CTD; ISO from OMIM; 1 more
- Csnk1d (casein kinase 1, delta): ISO from CTD
- Per3 (period circadian clock 3): ISO from CTD

Identifier: DOID:0110011
Synonyms: familial advanced sleep phase syndrome 1; FASPS1; PER2-RELATED CONDITION
Parent terms: is a advanced sleep phase syndrome
